Organism: Homo sapiens
Source: Rat Genome Database disease ontology annotations
Evidence codes: EXP inferred from experiment; IAGP association of genotype and phenotype

Genes annotated directly (8):
- NFIB (nuclear factor I B): IAGP from ClinVar
- TBL1XR1 (TBL1X/Y related 1): IAGP from ClinVar PMID:26769062
- IGSF3 (immunoglobulin superfamily member 3): EXP from CTD; IAGP from ClinVar; IAGP from OMIM; 1 more
- INVS (inversin): IAGP from ClinVar PMID:12872123; IAGP from ClinVar PMID:25741868
- DNM1L (dynamin 1L): IAGP from ClinVar PMID:20696759
- GDI1 (GDP dissociation inhibitor 1): IAGP from ClinVar
- TMEM208 (transmembrane protein 208): IAGP from ClinVar PMID:25741868
- OPHN1 (oligophrenin 1): IAGP from ClinVar

Further genes annotated to more specific terms (1):
TP63

Disease: lacrimal duct obstruction
Interference with the secretion of tears by the lacrimal glands. Obstruction of the LACRIMAL SAC or NASOLACRIMAL DUCT causing acute or chronic inflammation of the lacrimal sac (DACRYOCYSTITIS). It is caused also in infants by failure of the nasolacrimal duct to open into the inferior meatus and occurs about the third week of life. In adults occlusion may occur spontaneously or after injury or nasal disease. (Newell, Ophthalmology: Principles and Concepts, 7th ed, p250)
Identifier: DOID:13929
Synonyms: blocked lacrimal canaliculus; IGSF3-RELATED CONDITION; lacrimal duct defect; Lacrimal Duct Obstructions; LCDD; NASOLACRIMAL DUCT OBSTRUCTION
Parent terms: is a lacrimal apparatus disease
Child terms with annotated genes: ADULT syndrome (1)
